Organism: Rattus norvegicus
Source: Rat Genome Database disease ontology annotations
Evidence codes: ISO sequence orthology; ISS sequence or structural similarity

Genes annotated directly (6):
- Agbl1 (AGBL carboxypeptidase 1): ISO from ClinVar PMID:25741868
- C3 (complement C3): ISO PMID:21139973
- Col8a2 (collagen type VIII alpha 2 chain): ISS from MouseDO
- Clu (clusterin): ISO PMID:18378577; ISO PMID:22956607
- Cdkn1a (cyclin-dependent kinase inhibitor 1A): ISO PMID:22956607
- Loxhd1 (lipoxygenase homology PLAT domains 1): ISO PMID:22341973

Further genes annotated to more specific terms (3):
- Slc4a11 (solute carrier family 4 member 11)
- Tcf4 (transcription factor 4)
- Zeb1 (zinc finger E-box binding homeobox 1)

Disease: Fuchs' endothelial dystrophy
A corneal dystrophy characterized by accumulation of focal outgrowths (guttae) and thickening of Descemet's membrane, leading to corneal edema and loss of vision.
Identifier: DOID:11555
Synonyms: FCED; Fuch's endothelial dystrophy; Fuch endothelial dystrophy; Fuchs atrophy; Fuchs corneal dystrophy; Fuchs dystrophy
Parent terms: is a corneal endothelial dystrophy
Child terms with annotated genes: Corneal Dystrophy, Fuchs' Endothelial, 1 (1); Corneal Dystrophy, Fuchs Endothelial, 6 (1); Corneal Dystrophy, Fuchs Endothelial, 4 (1); Corneal Dystrophy, Fuchs Endothelial, 8 (1); Corneal Dystrophy, Fuchs Endothelial, 3 (1)
